# vomeronasal organ vascular pump anlage

Organism: Mus musculus
Source: Alliance of Genome Resources curated wild-type expression
Aspect: anatomical structure

Genes expressed here (2):
- Uchl1 (ubiquitin carboxy-terminal hydrolase L1): (TS25, immunohistochemistry) PMID:12270041
- Nos1 (nitric oxide synthase 1, neuronal): (TS25, immunohistochemistry) PMID:12270041; (TS24, immunohistochemistry) PMID:12270041

Identifier: EMAPA:36664
Parent terms: part of vomeronasal organ
